# GLMP (glycosylated lysosomal membrane protein)

Organism: Homo sapiens
Source: ChEA3 tissue library, retina
Content: genes co-expressed with the factor in samples of this tissue

Co-expressed genes (300):
NAGLU, BACE2, CD276, ADAM15, FAM234A, ABCD1, PGLS, PLXNB3, ISOC2, PIK3R2, FCGRT, PPIB, ATP13A1, ALDH3B1, SIL1, GPAA1, TMEM139, CNPY3, NECTIN2, BMP6, CHID1, ERF, G6PC3, PSKH1, SERF2,
SSNA1, SHISA5, DHRSX, LGALS3BP, CYB561D2, PEX11G, GBA1, IL17RE, MAN2B1, SPNS1, DPP7, SCARB1, HYAL2, TREX1, ACY1, ST3GAL4, ATRAID, SCAMP2, PAK4, NHERF1, SLC4A2, SSH3, ACOX2, AGTRAP, TMEM214,
NLRX1, YIF1A, TMEM179B, HAND2, CYB5D2, ZDHHC1, LMAN2, UBAC2, SLC35E4, ABHD4, HEXA, TPRN, B4GALT7, CNPY2, SPNS3, TMEM115, GPR143, NUCB1, SHB, TMED9, DHRS3, GBGT1, CA9, MYRF, VPS18,
GSTK1, GSTP1, TLCD3A, PRMT6, BAIAP2, ALG12, ABHD14B, ALG3, IL17RC, RFTN1, TMEM150A, TMEM147, TMEM151A, SLC33A2, HIGD2A, AKT2, PI4K2A, GSX2, TMEM191A, FBXW9, B3GALT6, ARAF, XXBAC-BPG181B23.6, TSPAN10, MRPS18A,
HACD1, TMEM35B, SYNGR2, RGS14, SPATA20, NPAS1, TRIM47, DNAJC4, NPC2, BMF, OSTC, DCPS, APH1A, TMEM205, PRR5, RENBP, PRDM16, SMPD1, SFRP5, TMEM109, GYS1, SLC45A2, PLTP, SPNS2, TYR,
TMED1, SLC19A1, CBX3P7, P3H1, TGFB1, TM7SF2, HS1BP3, PGAP6, CCNO, DAD1, TMEM161A, RTKN, SLC5A6, NCKAP5L, ATP6V0E1, SSR4, CYP27A1, SUMF2, TMEM129, CTDSP1, DHCR7, THOP1, ANAPC2, PRDX4, MAN2A1,
CYB5R3, DOK7, GLB1, RNF128, KLK11, SMIM1, OST4, ECHDC3, VASN, TMEM256, BAIAP2L2, HACL2, SLC67A1, TMEM255A, CYTL1, DIPK1A, CERS1, TNFRSF14, PRKCSH, CTSD, MGST2, NUDT22, TOM1, PLXND1, BET1L,
SYTL3, BMP4, HSD17B2, ORAI3, ITPKB, AGA, CSTB, TMEM64, TPD52L1, POLL, PLCD1, LIPE, TSKU, TMEM51, ARSA, FUOM, TST, SLC25A1, LRRN2, VKORC1, PDPN, DVL3, SCAMP3, GTF3A, B9D1,
DPM2, PLEKHG6, GSTT2B, CDKN1C, EMC10, FIS1, SEC61B, TMEM125, CPVL, GAS2L1P1, GRHPR, UNC13D, PIGS, DAAM2, PRSS33, ADAMTSL4, KATNA1, SDF4, ASPG, MVB12A, COPE, SLC2A1, MFRP, AMIGO3, ZMYND15,
TTC38, SERPINF2, TSC22D4, FGFRL1, GALK1, HYAL3, CD320, YIPF2, BSG, WDR81, CDK18, LRCOL1, MMP15, CLIC6, PIGT, ALDH4A1, ACADS, GAMT, RILP, DOLK, AP2M1, GPX1, CCDC51, IDUA, CRB3,
LHFPL6, IDH2, COQ8B, IL17RD, INPP5K, INTS5, TM9SF1, RP11-3K24.1, GDF1, SEMA3B, CRISPLD1, TBC1D2B, ACP2, CPZ, PLD3, MPDU1, C17orf107, FZD6, SLC29A4, PIP5K1C, ZNF511-PRAP1, SPG21, BIRC7, PODNL1, ABCB9,
BTC, BBLN, CIC, ZBTB47, AC007325.2, PAK6, NFIX, TMEM191B, PTPA, LDHAL6EP, SSR2, ZDHHC12, WDR24, TBC1D10B, TFEB, PLAAT3, OCA2, CDH3, DGCR6L, COMT, STIM1, OR51E2, ASAP3, CERS2, SLC4A4
